# maxillary shelf hypoplasia

Organism: Mus musculus
Source: Mouse Genome Informatics, Mammalian Phenotype annotations of single-gene genotypes

decrease in the number of normal cells in normal arrangement in the maxillary shelf, typically resulting in decreased size

Genes whose perturbation gives this phenotype (6):
- Mn1 (Mn1 proto-oncogene, transcriptional regulator): Mn1<tm1Ecz>/Mn1<tm1Ecz> PMID:15870292
- Rspo2 (R-spondin 2): Rspo2<tm1Suda>/Rspo2<tm1Suda> PMID:19233133
- Esrp1 (epithelial splicing regulatory protein 1): Esrp1<tm1.2Rpc>/Esrp1<tm1.2Rpc> PMID:32253237
- Ednrb (endothelin receptor type B): Ednrb<s-36Pub>/Ednrb<s-36Pub> PMID:17693063
- Vax1 (ventral anterior homeobox 1): Vax1<tm1Pgr>/Vax1<tm1Pgr> PMID:28771384
- Prrx1 (paired related homeobox 1): Prrx1<tm1Tex>/Prrx1<tm1Tex> PMID:9729491

Identifier: MP:0009898
Synonyms: hypoplastic maxillary palatal process; hypoplastic palatal process of maxilla; maxillary palatal process hypoplasia; palatal process of maxilla hypoplasia
Parent terms: is a decreased maxillary shelf size
